# ureter development (GO:0072189)

Organism: Homo sapiens
Source: miEAA, GO Annotations indirect mature

microRNAs (123):
- hsa-miR-134-5p
- hsa-miR-4329
- hsa-miR-3176
- hsa-miR-519d-5p
- hsa-miR-4775
- hsa-miR-4451
- hsa-miR-3922-3p
- hsa-miR-6820-3p
- hsa-miR-5090
- hsa-miR-6754-5p
- hsa-miR-1287-5p
- hsa-miR-6724-5p
- hsa-miR-6516-3p
- hsa-miR-3927-3p
- hsa-miR-6775-5p
- hsa-miR-3164
- hsa-miR-3124-3p
- hsa-miR-3117-5p
- hsa-miR-6743-5p
- hsa-miR-215-5p
- hsa-miR-3123
- hsa-miR-4755-3p
- hsa-miR-3184-5p
- hsa-miR-6848-3p
- hsa-miR-335-5p
- hsa-miR-3148
- hsa-miR-101-3p
- hsa-miR-151a-5p
- hsa-miR-6831-5p
- hsa-miR-4270
- hsa-miR-3121-5p
- hsa-miR-588
- hsa-miR-4757-5p
- hsa-miR-4524a-3p
- hsa-miR-7159-3p
- hsa-miR-1237-5p
- hsa-miR-5695
- hsa-miR-4726-5p
- hsa-miR-6729-5p
- hsa-miR-7106-5p
- hsa-miR-568
- hsa-miR-514a-3p
- hsa-miR-4763-3p
- hsa-miR-653-5p
- hsa-miR-1206
- hsa-miR-376a-2-5p
- hsa-miR-519e-5p
- hsa-miR-766-5p
- hsa-miR-200b-5p
- hsa-miR-1207-5p
- hsa-miR-6079
- hsa-miR-423-5p
- hsa-miR-1226-3p
- hsa-miR-758-3p
- hsa-miR-5010-3p
- hsa-miR-6828-5p
- hsa-miR-486-3p
- hsa-miR-6807-5p
- hsa-miR-514b-3p
- hsa-miR-4482-3p
- hsa-miR-4435
- hsa-miR-5585-3p
- hsa-miR-192-5p
- hsa-miR-3925-5p
- hsa-miR-744-5p
- hsa-miR-221-5p
- hsa-miR-4488
- hsa-miR-2113
- hsa-miR-4640-5p
- hsa-miR-2277-5p
- hsa-miR-1277-5p
- hsa-miR-6757-3p
- hsa-miR-4735-5p
- hsa-miR-3135b
- hsa-miR-570-3p
- hsa-miR-8073
- hsa-miR-200a-5p
- hsa-miR-33a-3p
- hsa-miR-449b-3p
- hsa-miR-2681-5p
- hsa-miR-3663-5p
- hsa-miR-3118
- hsa-miR-6878-3p
- hsa-miR-6832-5p
- hsa-miR-190a-3p
- hsa-miR-4701-5p
- hsa-miR-5591-3p
- hsa-miR-4422
- hsa-miR-4649-5p
- hsa-miR-6758-3p
- hsa-miR-4697-5p
- hsa-miR-1321
- hsa-miR-6792-3p
- hsa-miR-6721-5p
- hsa-miR-6843-3p
- hsa-miR-4756-5p
- hsa-miR-4739
- hsa-miR-671-5p
- hsa-miR-646
- hsa-miR-6508-3p
- hsa-miR-515-5p
- hsa-miR-3935
- hsa-miR-4691-5p
- hsa-miR-6131
- hsa-miR-3187-3p
- hsa-miR-3149
- hsa-miR-8068
- hsa-miR-590-3p
- hsa-miR-4781-3p
- hsa-miR-144-3p
- hsa-miR-6805-5p
- hsa-miR-548s
- hsa-miR-5011-5p
- hsa-miR-4441
- hsa-miR-6744-3p
- hsa-miR-6505-5p
- hsa-miR-6808-3p
- hsa-miR-6773-5p
- hsa-miR-3668
- hsa-miR-95-5p
- hsa-miR-4688
- hsa-miR-1267
- hsa-miR-6835-3p
